microRNA set: leucine biosynthetic process (GO:0009098)
Species: Homo sapiens
Database: miEAA, GO Annotations indirect mature

microRNAs (52):
hsa-miR-4328 hsa-miR-3692-3p hsa-miR-6753-5p hsa-miR-548ae-3p hsa-miR-6077 hsa-miR-25-3p hsa-miR-92a-3p hsa-miR-548aj-3p hsa-miR-769-5p hsa-let-7b-5p hsa-miR-363-3p hsa-miR-6833-5p hsa-miR-548z hsa-miR-3129-3p hsa-miR-548am-3p hsa-miR-155-5p hsa-miR-548d-3p hsa-miR-146a-3p hsa-miR-5589-3p hsa-miR-106a-3p hsa-miR-3190-3p hsa-miR-137-3p hsa-miR-140-3p hsa-miR-548h-3p hsa-miR-484
hsa-miR-301b-5p hsa-miR-548aq-3p hsa-let-7a-5p hsa-miR-367-3p hsa-miR-5583-5p hsa-miR-548ah-3p hsa-miR-92b-3p hsa-miR-548x-3p hsa-miR-593-5p hsa-miR-548j-3p hsa-miR-32-5p hsa-miR-548bb-3p hsa-miR-3152-3p hsa-miR-3921 hsa-miR-4752 hsa-miR-548ac hsa-miR-5010-3p hsa-miR-7-5p hsa-miR-211-3p hsa-miR-2113 hsa-miR-4778-3p hsa-miR-4653-5p hsa-miR-21-5p hsa-miR-301a-5p hsa-miR-7113-5p
hsa-miR-4733-3p hsa-miR-615-3p
